# TFB1M

Organism: Homo sapiens
Source: miEAA, miRTarBase mature

microRNAs (6):
- hsa-miR-19a-3p
- hsa-miR-15b-5p
- hsa-miR-16-5p
- hsa-miR-195-5p
- hsa-miR-19b-3p
- hsa-miR-15a-5p
